Organism: Mus musculus
Source: Gene Ontology annotations
Aspect: biological process
Evidence codes: IBA biological aspect of ancestor; IDA direct assay; IEA electronic annotation; IMP mutant phenotype; ISO sequence orthology; ISS sequence or structural similarity

Genes annotated directly (17):
- Ahsg (alpha-2-HS-glycoprotein): involved in, IDA PMID:12556469; IBA; ISO; IEA
- Bcor (BCL6 interacting corepressor): involved in, IEA; ISO
- Ccr1 (C-C motif chemokine receptor 1): involved in, ISO
- Ccr1l1 (C-C motif chemokine receptor 1 like 1): involved in, ISO
- Ecm1 (extracellular matrix protein 1): involved in, ISS; IEA; ISO
- Enpp1 (ectonucleotide pyrophosphatase/phosphodiesterase 1): involved in, IMP PMID:22510396; IMP PMID:25479107; IMP PMID:30111653
- Fgf23 (fibroblast growth factor 23): involved in, IEA; ISO
- Gata1 (GATA binding protein 1): acts upstream of or within, IMP (negatively regulates bone mineralization) PMID:15005853
- Grem1 (gremlin 1, DAN family BMP antagonist): involved in, IEA; ISO
- Hif1a (hypoxia inducible factor 1, alpha subunit): acts upstream of or within, IMP (negatively regulates bone mineralization) PMID:17181398
- Ltbp3 (latent transforming growth factor beta binding protein 3): acts upstream of or within, IMP (negatively regulates bone mineralization) PMID:11790802
- Mepe (matrix extracellular phosphoglycoprotein with ASARM motif (bone)): acts upstream of or within, IMP (negatively regulates bone mineralization) PMID:12421822; IMP PMID:15843468; IDA PMID:22766095
- Nfe2 (nuclear factor, erythroid derived 2): acts upstream of or within, IMP (negatively regulates bone mineralization) PMID:15005853
- Ptk2b (PTK2 protein tyrosine kinase 2 beta): involved in, IMP PMID:17537919
- Sox9 (SRY (sex determining region Y)-box 9): acts upstream of or within, IMP (negatively regulates bone mineralization) PMID:11371614
- Srgn (serglycin): involved in, ISS; ISO
- Trpm4 (transient receptor potential cation channel, subfamily M, member 4): involved in, ISS; ISO

Further genes annotated to more specific terms (3):
- Pth (parathyroid hormone)
- Rflna (refilin A)
- Rflnb (refilin B)

GO term: negative regulation of bone mineralization
Any process that stops, prevents, or reduces the frequency, rate or extent of bone mineralization.
Identifier: GO:0030502
Synonyms: down regulation of bone mineralization; down-regulation of bone mineralization; downregulation of bone mineralization
Parent terms: is a negative regulation of ossification; is a regulation of bone mineralization; is a negative regulation of biomineral tissue development
Regulates: negatively regulates bone mineralization
Child terms with annotated genes: negative regulation of bone mineralization involved in bone maturation (4)
